# cholesterol homeostasis

Organism: Xenopus laevis
Source: Gene Ontology annotations
Aspect: biological process
Evidence codes: IEA electronic annotation; ISS sequence or structural similarity

Any process involved in the maintenance of an internal steady state of cholesterol within an organism or cell.

Genes annotated directly (2):
- ldah.L (lipid droplet associated hydrolase L homeolog): acts upstream of or within, IEA
- lamtor1.S (late endosomal/lysosomal adaptor, MAPK and MTOR activator 1 S homeolog): acts upstream of or within, IEA; ISS

Identifier: GO:0042632
Parent terms: is a sterol homeostasis
